phospholipid homeostasis
Aspergillus nidulans FGSC A4, Gene Ontology annotations

Any process involved in the maintenance of an internal steady state of phospholipid within an organism or cell.

Identifier: GO:0055091
Parent terms: is a lipid homeostasis
Aspect: biological process
Evidence codes: IBA biological aspect of ancestor; IEA electronic annotation

Genes annotated directly (3):
- ANIA_04992 (phospholipid:diacylglycerol acyltransferase): involved in, IEA
- ANIA_06329 (putative fermentation associated protein (Csf1)): involved in, IBA; IEA
- gem1 (ERMES complex Ca(2+)-binding regulatory GTPase GEM1): involved in, IEA
